Gene set: peptidyl-asparagine modification (GO:0018196)
Species: Caenorhabditis elegans
Database: WormEnrichr library GO Biological Process AutoRIF Predicted zscore
Set type: genes predicted for the term from their co-expression with genes already linked to it

Genes (200):
aat-3, abts-1, aex-3, ama-1, apa-2, attf-4, B0198.3, B0344.1, bam-2, bug-1, C24A8.6, cam-1, cbp-1, cdh-1, cdh-4, cfi-1, chd-7, che-3, ckr-2, cls-3, cnt-2, coh-1, cst-2, daf-1, daf-19,
daf-2, daf-3, daf-4, daf-5, dep-1, dgk-1, dgk-3, dip-2, dpy-21, dpy-23, dyf-2, dys-1, egl-10, egl-19, egl-2, egl-27, egl-4, exc-7, exp-2, F10E7.9, F26F12.3, F28C1.3, F28E10.1, F39C12.1, F46H5.4,
F54C8.6, fmil-1, fnip-2, frm-1, frm-3, frm-5.1, gap-2, gbb-1, gcy-8, gei-8, gfrl-1, gogo-1, gpb-1, grk-2, hda-4, hecd-1, hgap-2, hif-1, ilcr-1, jac-1, jmjd-3.1, jnk-1, K05F1.6, K09F5.6, kpc-1,
lad-2, ldb-1, let-526, let-765, lin-13, lin-14, lin-59, lrk-1, lrp-2, lst-6, M02E1.1, madd-2, magi-1, mapk-15, mca-3, mdt-15, mgl-3, mig-38, miz-1, mml-1, mnk-1, mpz-1, mrck-1, mtm-3, myrf-2,
nca-2, ncam-1, nhl-2, nhl-3, nhr-1, nhr-88, nlg-1, nlr-1, nrps-1, nrx-1, nsy-1, nurf-1, ogt-1, olrn-1, osm-1, pac-1, par-1, pkn-1, plc-1, plx-1, plx-2, pqn-41, pqn-65, pqn-87, prp-8,
ptp-1, ptp-3, qui-1, R04E5.8, rbc-1, rbc-2, rbf-1, rga-6, rgs-6, rpi-2, rpm-1, sax-3, sax-7, sea-2, shn-1, slo-1, sma-9, smk-1, snx-27, sop-2, spc-1, ssl-1, sup-37, syd-1, syg-1,
syg-2, T04C9.1, T28D6.4, ten-1, tftc-1, tmc-1, toe-4, tol-1, tpa-1, trk-1, tub-2, twk-2, unc-10, unc-103, unc-13, unc-16, unc-2, unc-26, unc-31, unc-32, unc-33, unc-36, unc-40, unc-44, unc-51,
unc-53, unc-70, unc-73, unc-79, unc-80, vab-1, vps-50, W03G11.4, wdfy-3, wnk-1, xbx-5, xpo-1, Y39G10AR.11, Y43F8C.3, Y54G2A.26, Y57G11C.18, Y60A3A.11, Y64G10A.7, Y73F8A.5, Y79H2A.3, Y97E10AR.1, zag-1, zfh-2, zfp-1, zoo-1
